# mRNA splicing, via spliceosome

Organism: Mus musculus
Source: Gene Ontology annotations
Aspect: biological process
Further genes annotated only to more specific terms: 1107
Evidence codes: IBA biological aspect of ancestor; IDA direct assay; IEA electronic annotation; IMP mutant phenotype; ISO sequence orthology; ISS sequence or structural similarity; NAS non-traceable author statement; TAS traceable author statement

The joining together of exons from one or more primary transcripts of messenger RNA (mRNA) and the excision of intron sequences, via a spliceosomal mechanism, so that mRNA consisting only of the joined exons is produced.

Genes annotated directly (42):
- Bcas2 (BCAS2 pre-mRNA processing factor): involved in, NAS PMID:23742842; ISS; IEA; ISO
- Cdc5l (cell division cycle 5-like): involved in, NAS PMID:23742842; IEA; ISS; IBA; 1 more
- Cdc5lrt8 (cell division cycle 5 like, retrotransposed 8): involved in, IEA; IBA; ISO
- Cdc5lrt9 (cell division cycle 5 like, retrotransposed 9): involved in, IEA; IBA; ISO
- Crnkl1 (crooked neck pre-mRNA splicing factor 1): acts upstream of or within, ISO PMID:12084575 | involved in, IEA; ISS; IBA; ISO
- Ctnnbl1 (catenin, beta like 1): involved in, NAS PMID:23742842; IBA
- Cwc15 (CWC15 spliceosome-associated protein): involved in, NAS PMID:23742842; IEA; ISS; ISO
- Cwc22rt3 (CWC22 spliceosome-associated protein, retrotransposed 3): involved in, ISO
- Cwf19l2 (CWF19 like cell cycle control factor 2): acts upstream of or within, IMP PMID:38889293 | involved in, IBA; IEA; ISO
- Dbr1 (debranching RNA lariats 1): acts upstream of or within, IDA PMID:10982890 | involved in, IBA
- Ddx23 (DEAD box helicase 23): involved in, IBA; IEA
- Fbxo24 (F-box protein 24): acts upstream of or within, IMP PMID:38470475
- Gpatch8 (G patch domain containing 8): acts upstream of or within, IMP PMID:38688280
- Hnrnpc (heterogeneous nuclear ribonucleoprotein C): involved in, ISS
- Hspa8 (heat shock protein family A (Hsp70) member 8): involved in, NAS PMID:23742842
- Ints15 (integrator complex subunit 15): acts upstream of or within, IMP PMID:36851842
- Isy1 (spliceosome associated protein): involved in, ISS; IEA
- Lsm3 (LSM3 homolog, U6 small nuclear RNA and mRNA degradation associated): acts upstream of or within, ISO | involved in, IEA; ISS; IBA; ISO
- Mettl3 (methyltransferase 3, N6-adenosine-methyltransferase complex catalytic subunit): involved in, IMP PMID:25569111; ISO
- Ncbp1 (nuclear cap binding protein subunit 1): involved in, NAS PMID:23793891
- Ncbp2 (nuclear cap binding protein subunit 2): involved in, NAS PMID:23793891; IBA
- Nova1 (NOVA alternative splicing regulator 1): acts upstream of or within, IDA PMID:10719891; IMP PMID:10719891 | involved in, IBA
- Plrg1 (pleiotropic regulator 1): involved in, NAS PMID:23742842; IEA; ISS; IBA; 1 more
- Prpf19 (pre-mRNA processing factor 19): involved in, NAS PMID:23742842; IEA; ISS; IBA; 1 more
- Prpf31 (pre-mRNA processing factor 31): acts upstream of or within, ISO PMID:11867543 | involved in, IEA; ISS; IBA; ISO
- Prpf4 (pre-mRNA processing factor 4): acts upstream of or within, ISO | involved in, IEA; ISO
- Prpf8 (pre-mRNA processing factor 8): acts upstream of or within, ISO | involved in, IEA; ISS; ISO
- Rbm14 (RNA binding motif protein 14): involved in, IDA PMID:31794640
- Rnf113a1 (ring finger protein 113A1): involved in, ISO
- Rnf113a2 (ring finger protein 113A2): involved in, ISO
- Sf1 (splicing factor 1): involved in, NAS PMID:17024186
- Sf3a2 (splicing factor 3a, subunit 2): acts upstream of or within, TAS PMID:11602354 | involved in, ISS; ISO
- Sf3b1 (splicing factor 3b, subunit 1): acts upstream of or within, IMP PMID:23211737; IMP PMID:38688280; ISO PMID:11252167 | involved in, ISS; IEA; ISO
- Sf3b4 (splicing factor 3b, subunit 4): acts upstream of or within, IMP PMID:23636947 | involved in, ISS; IBA; IEA; ISO
- Sf3b6 (splicing factor 3B, subunit 6): acts upstream of or within, IMP PMID:23211737 | involved in, ISS; IEA; ISO
- Snrpg (small nuclear ribonucleoprotein polypeptide G): involved in, IEA; ISS; IBA
- Srrm1 (serine/arginine repetitive matrix 1): acts upstream of or within, ISO PMID:9531537
- Sugp1 (SURP and G patch domain containing 1): acts upstream of or within, IMP PMID:38688280
- Txnl4a (thioredoxin-like 4A): involved in, IEA; ISS; IBA
- Txnl4b (thioredoxin-like 4B): acts upstream of or within, ISO PMID:15161931 | involved in, IEA; IBA
- U2af2 (U2 small nuclear ribonucleoprotein auxiliary factor (U2AF) 2): involved in, NAS PMID:17024186
- Zrsr2-ps1 (zinc finger (CCCH type), RNA binding motif and serine/arginine rich 2, pseudogene 1): involved in, IMP PMID:29617656; IEA; IBA

Genes annotated directly: involved in, IEA; ISS; IBA; ISO (16):
Prpf6, Lsm8, Prpf3, Cdc40, Zmat2, Gpkow, Xab2, Ddx41, Lsm6, Phf5a, Zrsr2, Sf3b5, Snrpa1, Rbmx2, Snrpf, Dhx8

Genes annotated directly: involved in, IBA (34):
- BC005624 (cDNA sequence BC005624)
- Cirbp (cold inducible RNA binding protein)
- Cwf19l1 (CWF19 like cell cycle control factor 1)
- Dhx40 (DEAH-box helicase 40)
- Gm7324 (predicted gene 7324)
- Hnrnpa1 (heterogeneous nuclear ribonucleoprotein A1)
- Hnrnpa3 (heterogeneous nuclear ribonucleoprotein A3)
- Mettl16 (methyltransferase 16, N6-methyladenosine)
- Nova2 (NOVA alternative splicing regulator 2)
- Nucleolin (nucleolin multifunctional protein)
- Prpf38b (PRP38 pre-mRNA processing factor 38 (yeast) domain containing B)
- Prpf40a (pre-mRNA processing factor 40A)
- Prpf40b (pre-mRNA processing factor 40B)
- Rbm10 (RNA binding motif protein 10)
- Rbm3 (RNA binding motif (RNP1, RRM) protein 3)
- Rbm41 (RNA binding motif protein 41)
- Rbm44 (RNA binding motif protein 44)
- Rbm48 (RNA binding motif protein 48)
- Rbm5 (RNA binding motif protein 5)
- Rbm6 (RNA binding motif protein 6)
- Rbmx (RNA binding motif protein, X chromosome)
- Rbmxl1 (RNA binding motif protein, X-linked like-1)
- Rbmxl2 (RNA binding motif protein, X-linked-like 2)
- Rbmy (RNA binding motif protein, Y chromosome)
- Rbmyf1 (RNA binding motif protein Y-linked family member 1)
- Rbmyf4
- Rbmyf6 (RNA binding motif protein Y-linked family member 6)
- Rbmyf9 (RNA binding motif protein Y-linked family member 9)
- Rnpc3 (RNA-binding region (RNP1, RRM) containing 3)
- Rnps1 (RNA binding protein with serine rich domain 1)
- Snrnp35 (small nuclear ribonucleoprotein 35 (U11/U12))
- Snrpa (small nuclear ribonucleoprotein polypeptide A)
- Snrpn (small nuclear ribonucleoprotein N)
- Ubl5 (ubiquitin-like 5)

Genes annotated directly: involved in, ISS; IBA; IEA; ISO (16):
- Bud13 (BUD13 homolog)
- Casc3 (exon junction complex subunit)
- Cwc25 (CWC25 spliceosome-associated protein)
- Ddx46 (DEAD box helicase 46)
- Hnrnpa2b1 (heterogeneous nuclear ribonucleoprotein A2/B1)
- Lsm5 (LSM5 homolog, U6 small nuclear RNA and mRNA degradation associated)
- Ppil1 (peptidylprolyl isomerase (cyclophilin)-like 1)
- Prpf38a (PRP38 pre-mRNA processing factor 38 (yeast) domain containing A)
- Sart3 (squamous cell carcinoma antigen recognized by T cells 3)
- Sf3b2 (splicing factor 3b, subunit 2)
- Sf3b3 (splicing factor 3b, subunit 3)
- Snip1 (Smad nuclear interacting protein 1)
- Snrnp70 (small nuclear ribonucleoprotein 70 (U1))
- Snrpb (small nuclear ribonucleoprotein B)
- Snrpb2 (U2 small nuclear ribonucleoprotein B)
- Snu13 (SNU13 homolog, small nuclear ribonucleoprotein (U4/U6.U5))

Genes annotated directly: involved in, ISS; IBA; ISO (7):
Eftud2, Eif4a3, Ik, Lsm2, Mfap1a, Mfap1b, Tra2b

Genes annotated directly: involved in, ISS; IEA; ISO (13):
Cactin Cenatac Fra10ac1 Mettl14 Ppie Sf3a1 Snrnp200 Snrpd2 Snrpd3 Srrm2 Syf2 Usp39 Usp49

Genes annotated directly: involved in, ISS; ISO (5):
- Cwc22 (CWC22 spliceosome-associated protein)
- Ess2 (ess-2 splicing factor)
- Magohb (mago homolog B, exon junction complex core component)
- Rbm8a (RNA binding motif protein 8a)
- Snrpd1 (small nuclear ribonucleoprotein D1)

Genes annotated directly: involved in, IEA; ISO (8):
Snrpc, Sart1, Dhx16, Dhx38, Aqr, Rsrc1, Srsf10, Zfp830

Genes annotated directly: involved in, IEA; ISS; ISO (8):
Wbp4 Snrpe Lsm4 Sf3a3 Lsm7 Htatsf1 Snw1 Smu1

Genes annotated directly: involved in, IEA (8):
Celf4, Yju2b, Tfip11, Slu7, Paxbp1, Yju2, Strap, Snrnp25

Genes annotated directly: involved in, IEA; IBA (4):
Zcrb1 U2af1 Gcfc2 U2af1l4

Genes annotated directly: involved in, IBA; IEA; ISO (4):
Ddx39a Bud31 Ddx39b Wdr83

Genes annotated directly: involved in, IBA; ISO (4):
Eif4a3l1, Eif4a3l2, Tra2a, Ythdc1

Shown not to apply (1):
- Mettl3 : involved in, IDA PMID:28637692

Complexes and other annotated entities (3):
- Nuclear cap-binding complex: involved in, NAS PMID:23793891
- PRP19-CDC5L complex: involved in, NAS PMID:23742842
- SF1-U2AF65 splicing factor complex: involved in, NAS PMID:17024186

Identifier: GO:0000398
Synonyms: nuclear mRNA splicing, via spliceosome
Parent terms: is a RNA splicing, via transesterification reactions with bulged adenosine as nucleophile; is a mRNA processing
Child terms with annotated genes: spliceosomal complex assembly (293); mRNA trans splicing, via spliceosome (792); alternative mRNA splicing, via spliceosome (31); spliceosomal snRNP assembly (853); spliceosomal complex disassembly (2); spliceosomal conformational changes to generate catalytic conformation (5); mRNA cis splicing, via spliceosome (229); spliceosome-depend formation of circular RNA (4)
